Temporal optic disc pallor
Homo sapiens, Human Phenotype Ontology gene annotations

A pale yellow discoloration of the temporal (lateral) portion of the optic disc.

Identifier: HP:0012511
Parent terms: is a Optic disc pallor

Genes with this phenotype in their diseases (10):
- MECR (mitochondrial trans-2-enoyl-CoA reductase): Optic Atrophy 16 (OMIM:620629, 2/2)
- OPA1 (OPA1 mitochondrial dynamin like GTPase): Autosomal dominant optic atrophy, classic form (ORPHA:98673, frequent); Autosomal dominant optic atrophy plus syndrome (ORPHA:1215, occasional)
- DNM1L (dynamin 1L): Autosomal dominant optic atrophy, classic form (ORPHA:98673, frequent)
- MAG (myelin associated glycoprotein): Autosomal recessive spastic paraplegia type 75 (ORPHA:459056, frequent)
- MYOC (myocilin): Juvenile glaucoma (ORPHA:98977, occasional)
- PPIB (peptidylprolyl isomerase B): Autosomal dominant optic atrophy, classic form (ORPHA:98673, frequent)
- SAMD7 (sterile alpha motif domain containing 7): macular dystrophy with or without cone dysfunction (OMIM:620762, 2/8)
- CYP1B1 (cytochrome P450 family 1 subfamily B member 1): Juvenile glaucoma (ORPHA:98977, occasional)
- EFEMP1 (EGF-like fibulin extracellular matrix protein 1): Juvenile glaucoma (ORPHA:98977, occasional)
- CLN3 (CLN3 lysosomal/endosomal transmembrane protein, battenin): retinitis pigmentosa 101 (OMIM:621548, 3/3)
